# TKT

Organism: Homo sapiens
Source: miEAA, miRTarBase mature

microRNAs (9):
hsa-miR-1-3p, hsa-miR-106b-3p, hsa-miR-149-5p, hsa-miR-206, hsa-miR-26a-5p, hsa-miR-30c-5p, hsa-miR-331-3p, hsa-miR-484, hsa-miR-92a-3p
